Organism: Xenopus laevis
Source: Gene Ontology annotations
Aspect: biological process
Evidence codes: IEA electronic annotation

Genes annotated directly (3):
- fuca1.L (alpha-L-fucosidase 1 L homeolog): acts upstream of or within, IEA
- fuca1.S (alpha-L-fucosidase 1 S homeolog): acts upstream of or within, IEA
- fuca2.L (alpha-L-fucosidase 2 L homeolog): acts upstream of or within, IEA

GO term: fucose metabolic process
The chemical reactions and pathways involving fucose, or 6-deoxygalactose, which has two enantiomers, D-fucose and L-fucose.
Identifier: GO:0006004
Synonyms: fucose metabolism
Parent terms: is a hexose metabolic process
